Organism: Escherichia coli K-12
Source: Gene Ontology annotations
Aspect: biological process
Evidence codes: IBA biological aspect of ancestor; IDA direct assay; IEA electronic annotation; IMP mutant phenotype

Genes annotated directly (4):
- katG (catalase/hydroperoxidase HPI): acts upstream of or within, IMP PMID:11717277 | involved in, IBA; IEA
- katE (catalase HPII): acts upstream of or within, IMP PMID:6319370 | involved in, IBA
- ahpC (alkyl hydroperoxide reductase, AhpC component): involved in, IDA PMID:28270505; IBA
- ahpF (alkyl hydroperoxide reductase, AhpF component): involved in, IDA PMID:28270505

Complexes and other annotated entities (1):
- Alkyl hydroperoxide reductase complex: involved in, IDA PMID:28270505

GO term: hydrogen peroxide catabolic process
The chemical reactions and pathways resulting in the breakdown of hydrogen peroxide (H2O2).
Identifier: GO:0042744
Synonyms: H2O2 catabolic process; hydrogen peroxide breakdown; hydrogen peroxide catabolism; hydrogen peroxide degradation
Parent terms: is a catabolic process; is a hydrogen peroxide metabolic process
